Set: Nkt Cell (id:473)
Species: Homo sapiens
Database: Enrichr library HuBMAP ASCT plus B augmented w RNAseq Coexpression
Set type: marker genes of a cell type
Resource: https://hubmapconsortium.github.io/ccf-asct-reporter/

Genes (104):
AOAH ARHGAP9 BIN2 CCL5 CD2 CD244 CD247 CD3D CD3E CD3G CD40LG CD48 CD5 CD52 CD6 CD7 CD8A CD8B CD96 CST7 CTSW CXCR3 CYTIP DOK2 FASLG
FCRL6 GBP5 GIMAP1 GIMAP4 GIMAP5 GIMAP7 GNLY GPR171 GRAP2 GZMA GZMB GZMH GZMK GZMM HCST ICOS IL18RAP IL2RB IL2RG ITGAL ITK JAML KLRB1 LCK LTB
NCR3 NKG7 P2RY10 PRF1 PSTPIP1 PTPRCAP PYHIN1 S1PR4 SAMD3 SASH3 SCML4 SELL SH2D1A SIRPG SLAMF1 SLAMF6 SNX20 TAGAP TBX21 THEMIS TIGIT TNFSF8 TRAC TRAF3IP3 TRAT1
TRAV12-2 TRAV12-3 TRAV13-1 TRAV14DV4 TRAV17 TRAV19 TRAV21 TRAV4 TRAV8-6 TRBC1 TRBV19 TRBV2 TRBV20-1 TRBV27 TRBV29-1 TRBV4-1 TRBV5-1 TRBV6-5 TRBV7-2 TRBV7-9 TRBV9 TRDC TRGC2 TRGV10 UBASH3A
XCL1 XCL2 ZAP70 ZNF683
